regulation of calcium-mediated signaling (GO:0050848)
Drosophila melanogaster, FlyEnrichr library GO Biological Process 2018

Set type: genes annotated to a Gene Ontology biological process

Genes (9):
- sra (sarah)
- sgg (shaggy)
- TrpA1 (Transient receptor potential cation channel A1)
- Ir64a (Ionotropic receptor 64a)
- P32 (P32)
- Lst (Limostatin)
- Ir8a (Ionotropic receptor 8a)
- Ir92a (Ionotropic receptor 92a)
- Nox (NADPH oxidase)
